# POU4F3 (POU class 4 homeobox 3)

Organism: Homo sapiens
Source: ChEA3, GTEx co-expression library
Content: the 300 genes whose expression follows the factor's most closely across GTEx samples

Co-expressed genes (300):
TASP1 FOXC1 JAK2 TBX18 MCAM LDLRAD2 SBDSP1 CHSY3 FGF13-AS1 FBXL3 PLS3 FOXL1 SUSD5 COL14A1 HAUS7 AEBP2 CLIC4 NOTCH3 KCTD10 FOXC2 NTF3 HTR1B WTIP COL18A1 MYCBP2-AS1
CRTC3 EFHD1 CCN5 ST7-AS1 PITPNB TBXA2R ENDOD1 ATL3 RGS5 ADIRF ROCK1 ZNF362 LINC02398 SCARF2 LINC01265 SUN2 UBA2 ACTN4 CALHM5 HCCAT5 SH3RF3 MED27 PXDC1 MYO1E CFAP97
TRABD2B FHL5 VAMP3 ZFHX3 SSR4P1 PCDHB6 GLUD1P3 MYO1D UGGT2 LTBP1 HRCT1 JAG1 CDH13 PCDHB7 EPS8 AOC4P ZNF649 MBNL1 MMGT1 CPED1 HEY2 FAM87B ITGB5 CCDC3 CRIM1
FMOD TMEM43 ZNF699 CSPG4 SESTD1 PICALM TTC32 PCDHB11 ADRA2C RASL12 RSU1 VAMP7 SNX18 NSRP1 CRLF1 GINM1 GLDN CSRP2 FBLIM1 MSC-AS1 C1orf198 TWSG1 PARD3B VASN TAGLN
LINC01139 MFGE8 RHBDF1 ATXN1L PRKG1 RBMS3 MED30 RNF180 LETR1 ITGA10 HDX LINC00310 MTHFD2 KLHL26 PRDM16 TRAM2-AS1 NOX4 COL8A2 ATP10A CYB5R3 PPP1R14A RAP1B CWF19L2 CACTIN-AS1 KDSR
IGFBPL1 SMURF1 PCDHB8 ACTA2 FLNA PIK3CA SPOPL ESD PCDHB4 SMIM10 MIB1 ROR1 PLXDC2 SHOX2 ENOX2 FRG1 RTL8B FADS3 ZBTB16 NBEAL1 LINC02544 C11orf96 MAP7D3 NTRK3 STIMATE
STEEP1 ZNF705EP FOXD2-AS1 FIBIN ARL13B COL4A2-AS1 SBDS TMSB15B YAP1 ESYT2 PTPRG CDC73 GGTA1P PKD2 PCDHB9 LINC01376 KCTD18 SYF2 MEF2A VGLL4 ZNF322 SPEN FTX STS ZNF136
EBF1 LINC00670 SLC25A34-AS1 LINC01611 HAPLN3 HOTAIR CRTAP TIMP2 CASC18 ID2-AS1 MRAP2 POLR1F THUMPD2 ANTXR1 TNS1 ECM2 RBM27 TMEM128 TAF5L ERG FCHSD2 PLEKHG3 CDYL CHSY1 PRRX2
KCTD9 KCNK15 KIRREL1 LINC01600 PDK3 STK38L OXCT1-AS1 ZNF383 APBB2 ABCB8 LINC01449 CD81-AS1 CA5B CNTN4 MYH9 KCNA5 C1orf54 PDGFRB ZNF791 WWP2 GNG12 RHOA CHMP2B RO60 SYNE3
SSBP3-AS1 SNX9 VIM ACAN C12orf75 REEP3 YPEL2 AMIGO2 IGFBP7 ZNF34 STAG1 CAVIN3 GADD45A LINC01352 GUSBP5 CCDC107 RSRC1 LIFR-AS1 DSTN PCSK7 DPH6 EDIL3 FRZB PDGFC ETV6
RSF1 LINC02202 ARHGAP1 MAP2K2 PPP1R8 METTL16 PPP6R2 GPC6 RERGL ACTB LTBP2 EOGT PRRX1 COMMD2 PITRM1-AS1 HLX-AS1 EXT1 SNX7 RASAL2 C2orf76 RBMXL1 TMEM47 RBM43 UBE2E2 PMEPA1
ANXA7 LATS2 OCA2 EVC2 KLHL20 PTPA MSX2 ITGA5 TMEM181 SORT1 P2RX1 XPC BNIP2 DACT3 MYLIP SETMAR NXPH3 HOXC11 LDOC1 MANEA-DT IFT52 VMA22 CASP12 WRN TLN1
